Organism: Homo sapiens
Source: Harmonizome dataset GO Molecular Function Annotations 2025
Set type: molecular function
Association: gene-molecular function associations from curated gene annotations
Measurement: association by literature curation

Genes (14):
- CDK17 (cyclin dependent kinase 17)
- CDK14 (cyclin dependent kinase 14)
- CDK2 (cyclin dependent kinase 2)
- CDK5 (cyclin dependent kinase 5)
- CDK3 (cyclin dependent kinase 3)
- CDK1 (cyclin dependent kinase 1)
- CDK6 (cyclin dependent kinase 6)
- CDK7 (cyclin dependent kinase 7)
- CDK15 (cyclin dependent kinase 15)
- CDK16 (cyclin dependent kinase 16)
- CDK4 (cyclin dependent kinase 4)
- CDK9 (cyclin dependent kinase 9)
- CDK18 (cyclin dependent kinase 18)
- CCNK (cyclin K)

Gene list: cyclin-dependent protein kinase activity
Catalysis of the phosphorylation of an amino acid residue in a protein, usually according to the reaction: a protein + ATP = a phosphoprotein + ADP. This reaction requires the binding of a regulatory cyclin subunit and full activity requires stimulatory phosphorylation by a CDK-activating kinase (CAK). (Gene Ontology, GO_0097472)
Link: http://amigo.geneontology.org/amigo/term/GO:0097472
